Relations of Homo sapiens MAP1LC3B in MSigDB transcription factor motif sets, through Pathway Commons

MAP1LC3B has its expression controlled by IL10; MEIS1; TGIF1.